Organism: Homo sapiens
Source: miEAA, MNDR precursor

microRNAs (1):
- hsa-mir-137

microRNA set: Anaplastic astrocytoma
